Cervical Dystonia
Homo sapiens, Enrichr library DisGeNET

Set type: genes associated with a disease
Resource: https://www.disgenet.org

Genes (34):
- KCTD17 (potassium channel tetramerization domain containing 17)
- TGM6 (transglutaminase 6)
- SGCE (sarcoglycan epsilon)
- COL6A3 (collagen type VI alpha 3 chain)
- DYT7 (dystonia 7, torsion (autosomal dominant))
- COL6A1 (collagen type VI alpha 1 chain)
- HLA-DRB1 (major histocompatibility complex, class II, DR beta 1)
- ANO3 (anoctamin 3)
- ATP1A3 (ATPase Na+/K+ transporting subunit alpha 3)
- ATP13A2 (ATPase cation transporting 13A2)
- NALCN (sodium leak channel, non-selective)
- CP (ceruloplasmin)
- KIF1C (kinesin family member 1C)
- TOR1A (torsin family 1 member A)
- CIZ1 (CDKN1A interacting zinc finger protein 1)
- PNKD (PNKD metallo-beta-lactamase domain containing)
- GCH1 (GTP cyclohydrolase 1)
- SLC6A3 (solute carrier family 6 member 3)
- TUBB4A (tubulin beta 4A class IVa)
- TRPV4 (transient receptor potential cation channel subfamily V member 4)
- HPCA (hippocalcin)
- GNAL (G protein subunit alpha L)
- ATM (ATM serine/threonine kinase)
- TBP (TATA-box binding protein)
- BDNF (brain derived neurotrophic factor)
- COLEC11 (collectin subfamily member 11)
- DRD5 (dopamine receptor D5)
- ACTA1 (actin alpha 1, skeletal muscle)
- THAP1 (THAP domain containing 1)
- COL12A1 (collagen type XII alpha 1 chain)
- DRD2 (dopamine receptor D2)
- COL6A2 (collagen type VI alpha 2 chain)
- SCP2 (sterol carrier protein 2)
- CACNA1B (calcium voltage-gated channel subunit alpha1 B)
